Organism: Homo sapiens
Source: Harmonizome dataset CTD Gene-Chemical Interactions
Set type: chemical
Association: gene-chemical associations by manual literature curation
Measurement: association by literature curation

Genes (32):
ALAD, BHMT2, CASP3, CAT, COMT, CYCS, CYP2E1, DNMT1, DNMT3A, ESR1, GSR, IL1B, IL6, LEP, MAF, MAFG, MAPK1, MAPK3, MAT1A, MAT2A, MBD2, MTHFD1, MTR, NFE2L2, RELA,
SLC19A1, SOD1, SOD2, SP1, TF, TGFB1, TNF

Set: S-Adenosylmethionine
Link: http://ctdbase.org/detail.go?type=chem&acc=D012436
